MBD4 (methyl-CpG binding domain 4, DNA glycosylase) (part 4 of 5)
Homo sapiens, TFLink, small- and large-scale evidence

Targets, continued:
PSMA8, ATXN10, TSPYL6, HDAC2, GMDS, RNPC3, CRB2, RGS7BP, MCMDC2, AARSD1, MRPS6, TMCO5A, RNF26, LDHA, TES, CEP43, ZNF83, D2HGDH, WWP1, NTF3, PARP11, DNAH8, ZNF28, TSPAN32, TRBJ1-4,
MITF, CDK6, OVOL2, PRKACB, PROCR, XKR9, GUCY1A1, KIF13B, RPEL1, TRBJ1-3, TSPYL5, GALNT1, CSMD1, BCAR3, CAPRIN2, RGS22, G3BP2, MIS18A, CD52, IGSF3, TPSB2, LITAFD, SENP7, TMED8, SDHD,
CCDC30, RRAS2, HTR3D, SYMPK, FLNB, EXOC6B, RPL29, SPAG4, NR2C2, ZNF12, ATAD1, BEST1, CYP2C8, BCL6B, SETD1B, MIB2, PSMC5, RHOH, TMEM38B, RINL, MAN1A2, CLSTN2, POLR3GL, EIF4ENIF1, ENO1,
MRPL19, CCN5, CD24, ANKRD53, ARSI, PRLHR, CENPN, ENDOG, ARL1, ZUP1, TUB, MFHAS1, VDAC3, APOO, CRY1, KLF10, ADSS2, PPCS, ARL15, DEPDC1B, SLC24A5, SLX4, HHIPL1, TASL, STX4,
ALKBH1, BATF3, C11orf97, DOCK3, ZNF414, TNFRSF12A, CCNG1, PAK1IP1, XKR6, CD9, HTD2, CCT2, SYNRG, FAM107B, ZNF629, CLDN5, ZFP41, DHX34, CHST15, CYBB, FSTL3, MDFI, POGLUT1, C9orf40, HAUS6,
PPP1R14B, TRAJ5, OR6Q1, PDZRN4, RNASE11, FLRT2, AP1AR, DLC1, NEUROG3, PAXBP1, ZNF436, ULK2, SP1, ITM2C, CCDC83, GNG5, BORA, MPDU1, TOE1, UBE2G2, ALDH16A1, TIGD5, ZNF559, CDHR1, FOXD3,
MTNR1A, ITIH6, GTF2F1, ZCCHC12, GTF3C2, WDR54, CXCR3, TIMM8A, MROH1, RAB26, PDE7A, GANAB, CENPH, INAFM2, BOD1L1, ZNF581, TMSB10, MAN2B2, PHF1, LRIG2, PCDHGA8, RAB5C, TMEM205, STAM2, INPP4B,
TIMM23B, CADM3, SINHCAF, ABRAXAS1, KLHL28, CREM, LOC100505841, ZNF549, HEATR1, KCNF1, DEPDC5, ISM1, BLOC1S5, PLCB4, MB21D2, LXN, TNFAIP1, RFK, KCTD6, CFAP418, PRR11, MRPL22, FNDC8, DRP2, CAVIN3,
CXCL3, SCFD2, UPK3BL1, DENND6A, TSPAN4, AVPR1B, ZSWIM7, SRRM1, ATP6AP2, IGLV9-49, ACRBP, KRI1, GPR27, ZKSCAN1, TMEM108, EYA2, ABCA7, STAB2, BCL2L14, ADRA2A, B4GALNT1, UGT2B17, MARCHF10, SDCBP2, ADCY6,
RBM7, CARF, INTS2, GLG1, AGMAT, PSMB10, GCDH, JADE2, TMCO6, TECPR1, ZNF211, EMG1, SLC38A7, PROM1, SALL3, CTNND2, UBE2E2, KCNA4, PDE4A, DNMT3A, DOCK6, TOMM6, JRKL, NF1, ZNF799,
CAPN15, FAM167B, ANKLE1, CLIP4, SLC38A9, EFHD1, SPINK5, ZDBF2, BSPRY, IGLV3-25, TUBGCP6, WDR17, TMEM221, FCRL6, NPAT, CADPS, CNTD1, KLHDC10, BTN3A2, ACTR6, FBXO10, TXNIP, CELA2A, CLDN14, NHSL3,
ST6GAL1, PRND, DDX3X, ZNF84, CRACR2B, INSC, GRM2, FGFBP3, ZNF839, TBC1D15, WDR64, IL6, SNAP29, FAAH2, CYP20A1, ZNF630, EYA4, SAXO4, SLC26A5, CERS6, C4orf51, AGBL5, SIAH1, UBXN2B, SH2D1A,
NPDC1, C11orf24, EIF3B, SLAMF1, ADAMTS4, RAB29, CASP10, C17orf58, DYRK1B, TBL1XR1, FANCL, LHFPL5, VASH2, TOP2A, CSF2RB, MEOX2, MRPS10, MBOAT1, ORC2, ZFAND1, UQCRC1, CUL4A, CD3E, GBP2, PLA2G5,
DDX60, TAF1C, H2AC18, MTFMT, NTAN1, DHODH, POLR1G, ALPK2, LRRC31, ABCB10, DNAJC5, HEPH, PUS10, BTBD7, ADIRF, NPC1L1, CELF4, DUSP9, PEX2, PPP5D1P, ATP5F1B, IRS1, TBPL1, ARPC5L, SRSF11,
TRPM1, CHAMP1, TPPP, RRAGC, PPM1M, KLHL36, FMR1, HTR3E, COPG1, PEAK3, STK32B, CIAO2A, PRPSAP2, IQSEC1, CDK9, NBR1, TMPRSS5, HEXA, TMEM88, MCM8, TRPV6, BSCL2, LRFN4, SLC16A7, ADRB1,
INO80B, UGT3A2, FUCA1, THAP5, ROBO4, MAGEA12, PITPNC1, CUL9, LINC02694, SLC6A6, UBTF, APCDD1, MPO, OLA1, NFKBIA, UBR5, CEP57L1, STAP1, ATG4B, CNPY3, FOLH1, OSR2, PTH2, NFYA, SEC31A,
GCKR, EPPK1, LY6G6D, ZNF334, NFIX, TMEM64, SAMD8, DNAJC25-GNG10, C1QTNF2, SNRPG, CCL25, TBC1D21, PRPSAP1, VAV3, SLC35C1, STX16-NPEPL1, GFM2, LEP, RNF217, SERINC3, AXIN1, RP1L1, PPP2R3B, CAAP1, CAMK2D,
ZNF607, KRTDAP, DLX4, GPR161, FREM3, H2AC4, EGR4, FOXRED1, MTMR3, GIN1, ABCA13, DHRS4, RNF34, PIERCE1, TAFA5, MAST2, PRKCI, IZUMO4, FRRS1, MALRD1, CREB3L1, RTCB, KCTD19, SIPA1L2, COLEC12,
CLMP, NAT8, GLDC, ANKFY1, MCM10, SLC35D3, FADD, TAF8, KLHL9, RARG, CSF2, NR2F6, MCIDAS, CUL7, USP2, ETNK1, COA6, EGLN3, SPA17, WDR41, KDR, MEX3D, ERMP1, TBCCD1, GPANK1,
TRAJ61, CASTOR3P, BACE1, APOA5, SRSF1, GFPT2, ZNF282, MED22, DCHS2, WBP2, CD109, NPHP1, PIGT, ZNF254, TIPE3, ADGRL3, SLC2A14, SLC44A3, SMARCC2, NCOA2, TAS1R3, GSTA4, ERGIC1, PISD, GTPBP1,
ZYG11B, TMEM231, EVX2, ZNF10, ATF6B, DBF4, COQ10B, OXLD1, KDM3B, VGLL4, LSM10, TMOD2, CD1C, NR1I2, ARFGEF3, MED26, HTR3A, SRBD1, CEP19, IL9R, ST6GALNAC4, CCDC169, WWC1, BTG1, PTPRT,
MRPL47, BSN, EEF1AKMT3, FHOD3, PCCB, PDIA6, LAT2, SDE2, CFAP92, SPSB3, HIF1AN, SAT1, UNC13D, ZNF251, BID, ACTBL2, GRHL1, TMEM9B, SLC43A2, EEFSEC, CARD8, SNRPD3, ZFTA, TDG, KLHL26,
POU4F2, RXRB, C8A, TRDV3, TTYH1, NPEPPS, KARS1, IGLV1-40, IFNGR1, GRAP2, MEGF8, TRIM54, ERCC4, CPT1A, JRK, PPM1B, PLEKHD1, RPGRIP1, MVB12B, GPC2, ZNF358, FAM135B, MEX3A, SKA2, TMEM79,
USH1C, FBXO28, SAXO1, ZSWIM6, COL1A1, TRAPPC3, CFAP74, CLDND1, PRKCSH, MERTK, NEU3, TRIM58, TBX21, TAF5, DNAJC19, SVBP, FOXJ3, GABPB2, TICRR, TTC21A, GRIA4, SMARCE1, MAGEA1, TIGD3, SLC16A3,
NLE1, TMEM138, SESTD1, MRO, SFTPA2, BLTP3B, FIZ1, FOXP2, ARHGEF6, MAP3K7CL, RABL2A, MED30, POM121C, DNAJC22, LIPA, COL7A1, MGARP, FOXN4, ERI3, IGHG1, TLCD4, BCAM, SYNC, RNF113A, ENPP4,
VSIG2, ODAPH, RAB24, DR1, ZNHIT2, PLA2G12B, MSX1, IFT57, CCDC28A, EPHB4, MANF, HMGN4, NEFM, CES3, FAM186B, HDDC2, DOK6, ACAA1, COA4, ST3GAL4, MRPS12, TSG101, DFFB, SUPT6H, GLIS2,
KDM5A, MYO18B, FXR2, MAPK11, CERT1, SCYL3, SMAD1, ESYT2, SCN5A, EBF2, FITM2, DPYSL4, LRGUK, NAT10, TMEM43, SST, TCN1, S100A7P3, PDK3, ZNF48, DUSP16, CCNI2, CLXN, HP1BP3, FMO5,
CPNE7, VIT, ELMO3, BRSK2, TSHR, BEST3, HINT1, ABCG4, RRN3, PSMA3, EFS, CA9, GRIPAP1, MT-CO2, TMEM107, CYB5R3, C19orf81, TRAJ34, SLC25A46, MAP2K2, SPACA6, CFH, HLA-DMB, ANKZF1, CDCA2,
DCTD, FKBP3, COL8A1, TRMT10C, SSUH2, PTGER2, HMGA1, CYTH4, FRMPD1, SEC14L1, SMC3, IKBKE, ADD2, CST1, XRCC5, FKBP4, ZNF713, ADAM19, SAP30BP, AASDH, BLOC1S3, ZNF264, PFKM, RBM20, POT1,
NGLY1, ASNS, RGPD8, PTPN1, UBXN10, CES2, C14orf119, VEZF1, NCBP2, FXYD3, LHFPL2, ADIPOR2, SLC22A31, CWC15, PPM1E, ANKRD29, TFDP2, PEX12, GORASP2, REPS2, LIAS, BAG2, GIPC1, RPL15, ZKSCAN4,
GGA3, TMED10, PALMD, NRCAM, ZNF263, CDC14A, ADGRF2P, FKBP14, NT5DC1, TARS3, ZNF517, CYP2S1, BRD1, CREB3L2, RNF111, RASSF1, C5AR2, FGFR2, IGKV4-1, LARP7, PANK4, HEXB, NCEH1, MAGED2, SAV1,
MSTO1, ZFP62, PTGES2, SNCA, PEBP4, SH3RF2, PDXP, GSDME, MS4A6E, CBY1, FAHD2A, HNRNPUL2, CEP128, POLR2H, SLC35G4, FXYD6, IL1B, LRRC8A, CAV1, FMNL1, ANKRD62, ERAS, FAM13A, ARID5A, LOC730098,
C3AR1, SEMA3B, TTC22, TSHZ3, CPS1, MICU1, PPM1H, ZNF777, FIGN, TRIB2, PARM1, ASCL2, C5orf15, EIF2A, ZNF181, FUCA2, TAB1, RNF223, CFAP298-TCP10L, FOLR3, MRRF, MIR9-1HG, KDM3A, RHBDF2, LRRC57,
SH3GL2, SFXN2, MFN1, CD83, GRK5, SORT1, TRMT9B, MYO9B, ABAT, WIF1, ZFP1, REXO2, GALNT8, CCDC62, SMIM13, ZNF816, ZNF717, ARHGAP23, RPL26, PLS3, IGFN1, NGDN, PCGF5, RING1, CT62,
PPEF2, MIS18BP1, NUDT18, XYLB, TVP23A, MARS2, CALHM6, PLK4, TRMT2A, IGHV3-43, PRKG1, PCDHGB2, DRC2, KALRN, FOXL3, PGBD5, RNF32, TBCK, PIKFYVE, CDK11A, TULP3, CTDSP1, OPA1, ANGPT1, ZNF100,
EED, C3orf86P, TRMT1L, RAC2, NUDT14, ZNF202, SUGCT, PPP1R1C, LRP2, MAPKBP1, CMPK2, CCDC34, SOWAHC, TMEM186, ERBB4, VIRMA, RABGAP1L, ABCC5, RFX7, ERC1, NOTCH4, ADAMTS5, NREP, DIPK2B, KLF2,
TRBJ2-1, C2CD4D, NAALADL2, PABPN1, CCDC184, TEX22, OR2H1, AHI1, PSMD7, ASTL, PLEKHA5, RAD21, CD40LG, FARP1, TRAJ59, ZSWIM9, APOD, ALDH7A1, CD276, ACTR8, CSNK1G3, PAQR9, PDPR, CCDC28A-AS1, MAML3,
COX6C, GABRB1, TNFSF13B, ATP5MG, HES4, MTARC2, CLTC, TP53I13, COG5, DLK2, ENTPD8, BECN1, EWSR1, RPN2, PGK1, FYB2, CCNB1, ADAM22, HORMAD2, UBE3B, MYZAP, LAGE3, HINFP, THOC1, RAB17,
API5, SP3, APOLD1, ARHGAP9, MEF2C, IGF2BP3, MRPL17, CSRP3, DIAPH3, PPP1R2, RNF135, AFAP1L1, POC1A, C16orf46, KDM2A, MOB1A, CDC20B, LRRC74B, KIN, RNMT, GZMA, MAT2B, SPATA17, NPPA, KDM1A,
ASXL1, RBM12B, EP400P1, SYAP1, CFAP210, AP2B1, SUMO2, SLC3A2, IGFL3, WDR18, OBSCN, MKRN2, DAXX, PINLYP, ZC3HAV1L, CD200R1, ST6GALNAC1, CD180, PRRC1, APBA1, TRAV8-2, CLEC11A, RAB3GAP2, ATOH1, TRAF3IP2,
INPP5A, PHIP, MORC4, ELAVL2, SLC13A3, ST6GALNAC6, ZNF700, SLC17A5, CALCOCO1, ANAPC5, RPL17, ARL2, CDKL5, FHL3, CLGN, COMMD2, SSR2, PROSER2, UNC50, PDP2, MICOS10-NBL1, HERPUD1, ZCWPW2, CDS2, MED13L,
GABRA5, ORC1, JPH1, PHF8, DCDC2B, PLD1, CLK2, TPCN1, NAMPT, AGBL4, NDUFAF1, CNBP, SPOCK3, PVRIG, LDAH, SWT1, PRELID3B, CELSR2, SFTA2, SLC49A4, COL4A2, SPIRE2, SMCO3, IRAK4, RFX3,
MSH5, KCNAB1, UBAP1L, SDHB, TUNAR, PRKD1, SLC25A28, IRAG2, MCTP2, AFM, SEMA5B, ZNF521, ITGAE, TUFT1, PRR7, ZNF24, PSMG4, CDC27, HACD1, DUSP18, RHBDL2, GJA1, PSMD6, TMC4, TXNRD3,
XYLT1, ELAC2, CELF6, RPL35A, WDR62, ADAMTS19, SETD1A, UCN2, HEPHL1, TMEM47, RPRML, ABHD3, AKAP8L, C2CD3, URI1, MRPL2, NABP1, TRPV5, ZNF570, SCAF11, AOC3, ANKRD13A, PPP2CB, CTSW, ELF2,
WDR5, ZFP82, NRK, GTF3C5, ZNF695, FBXO32, CDK2, GPR157, FTCDNL1, CHMP2B, HNRNPU, PIM2, ZBTB48, MAP3K8, ANKRD9, CAMSAP1, BRD10, CCNL2, HOMER1, ICAM3, NNT, DNAH2, CDCP1, ZFP69B, RPTOR,
MNDA, RND1, FBXW4, COL23A1, TRBV20-1, TMEM210, TPSG1, CDCA8, OXNAD1, GSTP1, ARHGAP24, CPLX2, CEP170B, MRPL32, KCNJ5-AS1, COX7A2, CSDE1, NAV3, ZNF347, BMP2, HR, CMC4, RPL28, ZNF177, ITGA6,
ERCC6, C9orf78, FBF1, SLC31A1, MSX2, PRR3, NSMCE1, MTIF2, MAFG, PDE1C, CLUH, TOP1MT, CFAP161, NOL8, RASGRP2, IMMP1L, ZNF703, ZNF837, RENBP, SCHIP1, LSM12, SLC9A5, PHC3, NGEF, SUMO3,
MLH1, DCAF11, ZNF746, NXPH3, HOXB13, ACP1, CRISP2, TCAP, PRPF6, ANGEL1, TMED9, MTRR, CPT2, NOSIP, RAB38, ITGAV, BMP7, PPP6R2, TMEM185A, AGO2, ZNF675, LSM1, CCNQ, AGER, COPS5,
TRAK1, SPTSSB, ESPN, EVI2A, ARAP1, TRPM8, ASCC3, DIXDC1, SPAAR, ALOX12, THEMIS, CISD1, EMCN, PCDH19, IFNGR2, KLHL5, MKKS, PCDHGA12, EDA, NPTXR, UTP25, UCHL1, BMPER, TRIM69, FAM180A,
KLK15, PHF23, LURAP1L, TRAFD1, ZNF765, SOAT1, DAPK1, APOA2, SRPK1, PDGFD, TBC1D23, ABHD1, BCL11B, C2CD5, CTCFL, RNF43, TUBA8, NAT9, CC2D1B, ZNF787, CALCRL, RTL8C, APOBEC3C, RPS8, MYRFL,
COPS7A, ASDURF, SAXO2, FAF1, SNAP23, PRRT4, FAN1, LYST, SCAF4, LRP6, ALDH3A1, DALRD3, ADRA1D, PUDP, GBX2, TXN, MATN4, IL13, NUCB1, ZBTB14, AKR1C1, ADAMTS20, PRTN3, C8orf44, KIAA2012,
ZNF92, TIMP1, ATP6V0B, PCDHGC3, AK5, ALG10, ZNF41, GBP4, EME2, BLVRB, NKX3-1, H2BC3, NRG2, RPS5, SPATS2, BTN2A2, ARHGAP1, GRM1, COX6B1, MARCHF5, NEB, HARS1, TOR1AIP1, SLC41A2, FSD1,
TUBA4A, CPSF1, CHAT, EEF1AKMT1, C6orf118, USP25, EEF2, SULF1, CDON, ESYT3, MADCAM1, HP, PWWP3A, ASAP3, SRD5A1, ANKRD13B, SPNS3, ANKS3, SPATA8, GINS3, OLFML1, RPS10-NUDT3, ZNF513, PCDH7, RPUSD2,
VCP, DPH1, ZNF554, HID1, IGF2, CTTNBP2, TSGA10IP, ARSG, SLCO3A1, NIPSNAP3A, ZFP14, BRIP1, PKIA, SON, ERMN, RBPJ, PRSS53, TDO2, LMNTD1, SLC35B1, PELI1, RPF1, MTCL2, RTP4, TRIM16,
LYPLA2, PAPPA, CAPZA2, NUBP1, TFB1M, DICER1, LBH, TIMM23, SPAST, KLLN, ZNF331, EIF3I, IGKJ2, SMG8, ISM2, C1orf52, INSIG1, TSTD1, LCNL1, RHOBTB3, RNF39, RCOR1, LUZP1, SLC27A2, PTPRH,
QTRT2, CER1, EXOC1, PLEKHG4, CALML3, KIAA1958, TTLL12, XRN2, TMEM144, NEDD8-MDP1, KPNA4, CENPE, WBP4, NOVA1, GRHPR, RTP2, CCDC171, IL10RB, SCRN3, DAO, RAD21L1, SLFN5, PIGR, LINC03040, CD63,
CCNE2, ABHD6, TMEM80, IFITM3, GRWD1, IL33R, RBM19, ANO8, C16orf86, CHRNB4, MCPH1, TUBG1, PAQR4, PCID2, VRK1, DNAJB6, BACH2, CACNG8, RPLP0, ZZZ3, CCDC157, SGO2, CKLF-CMTM1, KCNT1, COL17A1,
HNRNPH2, GCA, PROS1, ODR4, ZNF146, CFAP119, FAM13C, KNDC1, CD58, MAP3K9, PUS7L, MUC3A, ASB13, P2RY6, IGLV4-69, SELENON, CLDN1, NUDT3, TDRD3, VAV2, COMMD4, RXFP1, TKFC, AASS, FOXJ2,
SMC2, CHORDC1, NIT2, EIF3L, TEX55, ZMYND8, ACBD4, NDUFA10, PTAR1, F3, CEP72, RARS1, ZNF433, SMAGP, DCLK2, HECTD1, RGS7, STRADB, CRYBA2, VGLL3, HIVEP1, HLX, SPI1, DPP6, ZNF385D,
CNTN4, FAM234B, DYDC1, RNF149, VIPR1, C4orf50, IFNA1, RPLP2, ZC4H2, ASAH1, IL36B, ZNF773, POU2AF1, NBDY, USP9X, DHX38, DUS3L, STX1B, IL23A, TMEM184A, RIPK4, ZMAT1, FGF5, NAGLU, JPT1,
PDSS2, MTBP, LRRIQ1, TMEM174, IGF2R, NOP56, PRDM16, PTPMT1, STAT5B, TMEM248, PWWP2B, OPA3, PLB1, KCNC1, SOWAHD, CASP1, FGB, LOXL1, NCAPH, COBLL1, S100P, EXPH5, SEC16B, FRY, NRL,
NHLH2, CDO1, KMT5A, TRBJ2-2, UBE2D4, CDKL1, CNIH3, TGFA, PRRX2, ZNF615, CYBC1, POR, SAMD13, SLF2, LYRM7, S100Z, PTPRS, FBXO39, ZNF845, SAMD9L, NPPC, FAM135A, NIPA1, ARPC5, CPA1,
FOXN3, SPACDR, CXCL2, MT-ATP6, LASP1NB, GLCE, ERCC8, MPC1, RANBP1, FAM168B, TNS1, POC5, TBL3, MOG, SZRD1, CADPS2, RHBDL3, GSTK1, MECR, IL12RB2, AP2M1, ZNG1E, WDR43, FKSG49, FASLG,
SH3TC2, RHOB, ADPRS, ZNF441, RPS19BP1, RBM43, DCTN5, FAH, CUL2, NBL1, PAX9, PTGIS, TINCR, JADE3, TRAJ46, RPH3A, KRT79, CDH1, NDUFV2, TTLL3, TRIM40, BCAP29, RASA4B, DMC1, FBRS,
NUDT17, GSN, TIGD7, AXIN2, NFKBID, RNF169, OTUD4, CRAMP1, OR2B11, ZNF155, DUOX2, OAT, HELZ, CYTIP, SLC24A4, ATP11C, KLHL23, FATE1, ANXA13, PLCB3, CHI3L1, MRPS28, TEX2, CHMP4A, KCNQ5,
SPATS2L, AGO4, ZNF37A, NINJ1, DOK7, MED20, PSMD10, PGM1, RAG1, TMPRSS6, BNIP3, ARHGAP5, DLX5, ARL2BP, CENPV, PCDH1, LRWD1, GABRE, KRTAP4-8, ABCC12, PCNA, TMEM243, ECE2, JKAMP, GMFG,
UBLCP1, MAU2, KCNA5, ATG16L1, GRIFIN, MACC1, TYW3, PLEC, EZH2, DYNLT4, PABPC1L, SLC35D4, IFIT1, USPL1, WNK3, NT5C, DST, PAM16, PLXNA2, IL5, AOPEP, SGSH, ELK4, LIN52, SLC25A6,
DAB2IP, PARD3, MAEL, TOR3A, SMPDL3B, IGLV2-18, CFAP46, FKBP9, TIMCC, HSBP1L1, IGLV2-23, GAREM1, YIF1A, TLR1, C5orf47, POLR1D, CD1A, AOX1, TNFSF12, TMIGD3, CSNK1G1, CABLES1, NCBP3, SDR42E1, BPHL,
HOXB2, SMARCD2, NAPA, FAM177B, LRP11, GPR68, ICAM2, H1-3, FN3KRP, GGNBP2, REEP1, LRRN3, TMED2, CHCHD3, LYPD6B, COPZ1, MTHFD1L, TMEM204, HYPK, ANAPC16, PTPN13, UTP23, BIRC2, TLE5, CADM4,
EPHB1, CIAPIN1, KATNAL1, EIF3K, FADS2, PPA1, SETBP1, EIF4A1, CCL22, FAM90A1, CSNK1E, PPP4C, ZNF768, ADSL, NT5C3B, NCKAP5, FERRY3, ASPN, SCAND3, UBE2E1, GTF3C6, PCDHB11, YARS1, PLA2G4D, PTN,
SNRPA, SH3BP4, RPRM, SLC30A4, S100B, IFT80, RASGEF1B, MAP1LC3B2, GTF2H2C, CCL2, OBSCN-AS1, ELOB, MAFF, LBR, MIGA2, PQBP1, TNNC1, HECW1, TAS2R14, IL17D, CBLN2, POLR2A, RC3H2, C7orf57, ABL2,
ADAMTSL5, CLDN6, TTC34, SLC25A30, TRIML2, SGPP2, MIEF1, PPP1R12A, WDR36, SAA2, LSM11, M1AP, DCDC2C, TAF11, HLA-F, PACC1, TSR3, GNPTAB, AP5Z1, KAT6A, APBA3, GPT2, NR3C2, TTC13, EIF2B4,
RDX, TMEM86A, RPL13, OGT, MRPL12, ZNF106, PKM, SLC43A1, MSGN1, PRDM8, TGFB1I1, TLR9, TEX38, FSIP2, PLCL2, SYS1-DBNDD2, GNAS, NPR1, BNC1, SAR1A, RPS23, TRIM15, MYADM, SLC25A13, STARD8,
XRCC3, PLAG1, TMEM145, SLC51A, SPMAP2L, INVS, FOCAD, AHSG, CDK5RAP2, BBS9, TERF2, FBLN7, NFYC, CSDC2, KIFAP3, EMD, AANAT, IL12A, ENTR1, ADCY3, IL36R, PEX10, CTTN, NKX1-2, SLITRK1,
GPR183, KLF13, MFF, NPAS3, IGLL1, SAA2-SAA4, CABP4, ITFG1, DNAJB11, TMF1, TMEM169, TTLL6, DEF8, GABRQ, PARVB, MIPEP, RPA3, TPGS1, SLC35E4, SLC25A22, NEMP1, CIDEC, FAM151A, RPS11, FAM81A,
RETREG3, ITPKC, TCF7, GNPTG, ZNF85, PTGDS, ZNF319, ACOX1, NDRG2, HMBS, NACA, KDSR, PITPNB, PHLDA1, ADGRG5, AGXT, USH2A, DNAJC3, ABRACL, SYCP2L, TEP1, ERMARD, JAKMIP1, DGKB, ZBTB2,
PAPSS1, KIF26A, QRFPR, JPT2, PLEKHJ1, SLC35H1, OLIG2, MARK2, POP5, PRSS35, PRTFDC1, C4orf36, SOCS7, GDNF, FMNL2, EIF1AD, GAS2L2, RIMS3, HYOU1, CDADC1, GADD45A, RNF25, RTN3, RPGRIP1L, ABCC4,
RCAN3, INTS5, VHL, CSNK2A1, SMIM24, MISP3, INTS9, WDR90, PLEKHN1, LENEP, ANKRD35, LIMCH1, PNMA8C, LRRC59, NUP54, APOM, HSD17B11, FANCD2OS, LRRC1, FGF1, ADAMTS7, SOX30, LPCAT4, ZNF618, CCNC,
CCL4, OLFM1, GABRA2, CD19, FBLN5, SLC35A5, TLR6, RAB6B, ZIC4, RPL14, C5orf52, RIC3, CD1E, EBPL, PITRM1, EPHA1, UGT8, PON2, RPL32, ARHGEF15, CR1, ZKSCAN8, VPS26C, TMEM266, GZF1,
CNN2, POGZ, L3MBTL3, ABCF2, IPO5, GGCT, GLRB, NAPRT, KCNE2, PCMT1, OSCAR, PPARGC1A, GK2, KCNAB2, CXorf58, H2AC11, ADH5, FLACC1, GDF7, CCDC42, LOC102724159, POLG2, CAPS, CDKN1A, CKAP5,
C5AR1, TMCC1, MEF2A, PDE3B, SOX12, ZNF480, LEF1, BCL2L13, HNF4G, NTN3, GTF3C3, SECISBP2L, ECHDC3, NUP35, CIAO3, CIZ1, ANKRD45, PIGG, ZNF841, ZNF253, DNAH14, SAMD14, LAMC3, FGA, SLC68A1,
SHC3, KLHL32, KLHL3, RAD51D, CAGE1, COL5A2, NAA40, SCNN1A, MAP9, SPTB, NKAIN3, POU4F1, TSPO, FYTTD1, TFB2M, PFKFB1, MYOM3, DNMBP, GPRC5D, PCDHGA6, RAB11A, RXRA, OR9A4, SIM1, SNX9,
PFDN2, RTN4IP1, TCEANC2, TRIP10, IL1RN, RPP25L, AR, TM9SF3, CHN1, DEFB113, NDUFS1, MSL3, MFAP5, HAAO, S1PR4, LRG1, MAP7D3, TJP3, GATB, TOMM20L, UBE4A, CNIH1, UNC93B1, UPK3A, RAN,
UNC80, SMCO4, RPS25, BCORL1, IL21R, ARMC6, BMP8A, SLC14A2, RGS5, PLAUR, CYP2J2, SNAPC1, TMEM94, RPL36A, MLLT3, PDE6A, PTRHD1, SCARA3, KIF1B, PIMREG, HOMEZ, CCDC15, CREB3L3, FECH, GLE1,
NDUFB2, PCDH8, MAGEB18, DOC2A, NBPF12, MINPP1, SET, ZNF625-ZNF20, CTF1, ROMO1, TRAV29DV5, SP6, COMMD8, PANX1, TNK1, SULT1C3, ARHGEF7, NUF2, PLA1A, PPIF, SART3, SRPRB, IDH2, TBC1D8B, IGFBP2,
COL14A1, KAT6B, PUSL1, OGG1, TRIM66, DUSP2, GALNT5, SMIM35, EFHC2, FAU, SEH1L, PSENEN, COG4, OTUB1, ZNF507, NBAS, SPOP, RAI1, MELK, CD82, CENATAC, TATDN3, OTX2, CAMK2A, LGALS3BP,
ZMYND19, LPP, TRIT1, GPR18, EHMT2, OR51D1, TRAV18, ROR2, TRBV10-3, GPR101, INS, RITA1, C15orf62, MAPK8IP3, TRGV4, LHX4, QDPR, XAB2, TWIST2, CILK1, ZNF26, SLC19A1, RIMOC1, GCHFR, HCRTR1,
CSRNP1, COMMD7, SAPCD1, ADGRG6, TLX2, GSK3B, HNRNPH3, VBP1, RASSF9, XK, DAZAP2, JSRP1, CACNA1C, DPH6, RUSC1, ACOT11, BTN3A3, SCRIB, CCDC24, C8orf58, CPSF6, SLC39A10, ENPP1, OFD1, CNOT11,
CSPP1, KATNB1, KLF11, LRRC72, BOC, PRKAR2B, ALOX5AP, CFB, PYURF, PID1, GEMIN8, ARF5, NFRKB, DPY19L4, PTPN6, HOXD9, RPL37, UTP18, ZNF585A, SLC25A12, RALYL, OAS1, ZNF687, SLAMF9, GLA,
ZNF217, GPM6A, ZFR, ARHGDIB, RAVER2, TMEM25, LRIG1, MRPS2, BDKRB1, CHCHD7, GFM1, CHMP3, NOTCH2NLA, CATSPERZ, VAPB, NFATC3, ATF7IP, GUF1, SLC25A16, IFT54, CLLU1, FBXL9P, PLIN3, MOK, CNIH4,
CDV3, PLXNC1, TRIM65, ANKRD36C, ZNF417, SFTPC, C9orf153, SPATA18, BLOC1S5-TXNDC5, MYOM2, SF3B6, GJC1, MYBBP1A, RANBP3L, SLC9B2, SHANK1, NDRG3, CDC23, PPP1R3B, TMPRSS2, VCAM1, MTM1, ZBTB5, TMEM102, CHIC2,
NPY5R, RAD51AP1, TGM3, DNAAF2, ZSWIM2, LRP5, MVK, MCL1, ZNF598, NCBP2L, PPP3R1, SEC22A, UNC45B, NXPE3, RFC5, DYRK3, EOLA1, ZNF496, CYP26B1, IL32, IGLJ5, C8orf48, CASTOR1, GJD2, BICRAL,
FAM168A, LMNA, TM2D1, NPR2, LRRCC1, RGL4, FAM81B, SPATA20, ZNF782, CIMIP6, ELF1, OAS2, TMOD3, RAB11FIP1, EFNA1, FOXQ1, GSTA1, ZC3H7B, CXADR, PTPRO, ERVK3-1, ZBTB39, SCRT2, HARS2, SLC25A25,
EIF4E1B, TOMM7, FAM110A, CNOT4, ZNF143, LIG3, B3GLCT, PSMG2, SLC9D1, SSB, DYRK1A, KRTAP5-10, ZBBX, DPYSL3, CLECL1, JUP, TRIM22, ATP8B1, ANGEL2, THRB, RCL1, ATP1B2, GOLPH3, ZBTB11, RAP1GAP2,
DKK3, PYDC1, NEU1, MAB21L1, DHX29, NMNAT1, KBTBD11, PAAF1, YIPF6, USP15, SIKE1, CUTA, TRIM14, MVD, AK4, CST4, MORN2, MRTFB, PPM1N, GATAD2B, LRIF1, GDPGP1, GIT2, KDM4A, STK36,
LY6L, FRMD3, REN, PKN2, CD37, TRAP1, TNS3, KIAA0930, BTBD3, NELFB, IDH3A, CD99L2, SAMHD1, RPUSD1, ZSWIM1, DBT, NEUROG1, WASHC3, GCC1, PFN1, FUZ, CYS1, SUCNR1, LY75, GNG2,
RPS15A, FHIP2A, SLC27A6, TASOR2, HPS6, CAVIN2, FGD4, ABCC8, POLR3D, PIGS, SACK1H, ITPRID2, WIPF1, CCP110, MGST3, SELPLG, TTYH2, SEPTIN1, AP2S1, CSTA, TCEA3, PILRA, ATP5IF1, UTP6, MRC2,
IQCM, DNAH5, SUGP2, RABL6, NAB2, APBB3, PRSS33, ZNF605, ANKRD55, RABIF, IFTAP, SKAP1, RIPK1, IKZF5, SPTLC3, CRIP2, TCEA1, NOXA1, C9orf85, ADI1, CIDEB, NUDT11, PINK1, P4HA3, EDEM3,
DPYSL5, SENP3, DYNC1H1, ARMH1, TAFA3, KLHL11, STX10, SSR4, SLC33A2, USP53, DYNC2I1, GNAQ, LY96, RPL36A-HNRNPH2, ZBTB8A, TRNAU1AP, ACTR2, RPS17, CMTM7, CLASP1, GOLGB1, RALGPS2, DNAJC16, PIGQ, L1TD1,
RGS4, LATS1, PPP1R36, TCFL5, GPR143, SMTN, MACO1, TRAV41, RBBP8NL, CLOCK, TAOK1, PNO1, NRAS, FAAP20, IGLJ1, SLC20A1, CRTAM, VCF1, OMA1, TLN1, COX17, F10, LINC03042, PHYHD1, COLGALT2,
UGT2B7, BRD4, EFCAB13, SPOCK2, ZNF587B, POLR2B, IDUA, NLRP10, PIM1, ARFGEF1, PIK3R5, UBXN8, EEF1E1-BLOC1S5, LYPD5, UBTD1, NOP16, LNPK, REELD1, S100A4, GPR148, MED15, SLFNL1, PRRT1, ZNF280B, ZNF628,
RRP1, TMEM244, ATF5, WASHC2A, ZNG1C, C5orf22, ITPA, DHRS4L2, NDUFAF4, TSSK6, CECR2, RNASEK-C17orf49, RHOV, FHAD1, ZNRD2, ZNF442, BRF2, ISG20, REDIC1, HSPA12A, TRAF7, DMRTA1, RNF212, SEC22B, ZNF75A,
SCLY, RAB7A, TMEM268, ERFL, NR2E3, STIM1, PEBP1, CD226, RNASEK, DBF4B, RBP3, MOCS3, PIEZO2, HDAC4, CDK14, SPAG5, H3-3A, OOEP, TRAV8-3, ZFP2, PFN4, CCDC85A, GPR19, GPATCH1, LRRC42,
PPM1L, C1orf56, MCM5, BARD1, FAM177A1, DVL2, IGKJ1, CDC34, NRIP1, PDLIM7, NSG2, HAGH, BRD3OS, ZCCHC18, VPS35L, SLC17A8, GRIK4, KRABD5, INSYN2A, SYT10, ADCYAP1R1, HEXIM1, CNNM3, PLA2G2D, PSMC4,
NFKBIZ, CDHR2, MFAP3, ZNF257, COQ8A, MGAM, CCDC159, SNRPE, DDX59, RADX, MTX1, PDCD7, ZFP36L2, OSCP1, POLE4, RPS6KA5, KCNK12, MYRF, TXNDC8, NSRP1, AKAP8, PCDHB2, KRT10-AS1, TEKT3, NCOA3,
UBE2C, SLC16A2, ZNF585B, DPP9, KLHDC8B, TNFRSF17, LRP2BP, BLMH, COL11A2, TTI1, FAM228B, PGPEP1, SRP9, CLTCL1, SERPINA5, ZBTB46, ARL14EPL, KCNJ5, HOXD1, ZNF101, CHCHD10, AK9, CEP55, UNC13A, SOWAHB,
NAT1, OPHN1, ZCCHC14, USP42, MRGPRF, KCNK7, RPL23A, LIPF, TRAM1, CLPS, ICMT, SDR39U1, SBK2, TOMM70, TBPL2, GLT1D1, PGBD4, TMEM178B, GRIP1, GRIN1, LCTL, ZSCAN32, ITGB6, TMEM271, AHCYL2,
ASPSCR1, ASCC1, RGS6, KRABD2, DSCAML1, CLK4, RSRP1, DPP8, RFX8, PHOX2A, ZNHIT6, FAM120B, KIF26B, TMEM126B, ROBO3, TRAF1, VEPH1, NPM3, CCDC192, MTG1, HYKK, CENPP, TMEM265, WNT10A, ARID3B,
MYO1E, PALM, SCGB3A1, ECSIT, CDH17, RNF5, EMILIN1, SPATA2, CCDC140, TSTD2, TARBP1, UBL3, IFNA2, LINC02693, AMFR, CFAP52, PACSIN3, SCOC, MEAK7, EXD3, ZNF566, CNIH2, GABPA, RTN4RL1, LRRC71,
LRRC61, DEPDC1, NUDT22, BMPR1A, PAFAH1B1, PCDHGA1, RC3H1, ATP6V1C1, PLRG1, ZNF681, LAMTOR3, SSRP1, PLEKHF1, CCDC60, SLX9, TRAJ28, CCKBR, COPS2, DTX1, SEC13, NPY1R, GMCL1, NBPF11, ADAM29, PPP1R18,
ACAP2, PDE6D, KLHL4, MXD3, KLC1, MANSC1, TMA7, THEM6, CDKL3, ALG11, RAD23A, STAM, RAB3C, EXT1, PSAT1, RTP3, DES, PARP9, BMP8B, APPL1, VAV1, METTL1, HPN, KLRD1, NBEAL2,
TSPYL1, PIEZO1, TKTL2, U2AF2, BTN3A1, SLC9A7, SLC2A10, CYSRT1, ZNF660, DPYD, TRBV19, HK3, SMIM9, IGFBP5, ZNF638, UBE2L6, SETX, METTL15, FKBP10, DYRK2, CA13, DPM1, ZBTB34, DNAAF19, ZNF506,
ZFPM2, BTN2A1, SNCG, TEN1, GALNT15, TIMP4, GTPBP10, PRELP, GNB5, COL6A3, GRIN2C, NR0B2, CALHM1, MAZ, USP39, PPP1R11, CDT1, AKIP1, EIF2AK2, RARB, TNRC6B, TSC22D2, SPRY3, DPY19L3, PMVK,
ABCD4, ISLR2, HTRA4, H2BC11, NFKBIE, ELFN2, PDCD2, TMPRSS13, COPS8, CBX1, KATNAL2, DSCC1, SRSF3, UPF1, KCNH2, HLA-C, AMBN, COA8, MACIR, MCAM, MRPL33, NEUROG2, LYSMD3, PDK2, RBAK-RBAKDN,
WDR31, GALK2, MPHOSPH10, SCARA5, NBPF1, NOCT, CRIPTO, PSMD13, MRPL21, NVL, ATP5PD, SORCS3, SWI5, CASP5, NSMF, CD200, ZNF664, CLSTN1, ZNF112, ZNF860, DRICH1, KYAT1, SLC9C2, ERICH6B, HSDL1,
KCNMB2, KCTD21, CD2, NOP58, SPAG1, TUBB2B, ING2, ADD3, HSPB2-C11orf52, MSRB3, SDK1, MATR3, SLC25A45, PCTP, SMIM8, MEIS3, ZNF7, GLRX3, HLA-DRA, TMBIM1, ZNF462, SYNGR4, CLHC1, PODNL1, RAB12,
METTL8, CFAP57, SLC39A9, SIPA1, HACD3, NOL12, GPR146, ADK, H2BC9, RIOX2, PLCB2, TLR5, PDCD10, ATP13A1, KAT7, RPS10, P2RX5, ROS1, AKT1S1, NR1D2, ATP10B, DTD1, MTUS2, ALKBH2, TSC2,
NHEJ1, WDR73, ACLY, DNTTIP2, DCST2, ATRAID, AFF4, SRGAP1, E2F6, HNRNPR, C15orf61, SFRP4, IMPA2, YDJC, DNAH11, MTRF1L, SLC4A7, ALG6, EHF, ARHGAP15, BKGD, PDIA4, PANK1, ZNF404, RSPRY1,
TSTD3P, UNC13B, SCN2A, SLC37A3, TOP3B, AMPD1, STRN3, GLRX, LTBP1, FAM110B, MAP1LC3A, LRRC56, FREM1, RTEL1-TNFRSF6B, GADD45G, CHST9, AK3, LRRC4, ANKRD37, ENTPD2, HOXB7, ZNF449, RAB39A, FN3K, CHRNA4,
FLYWCH1, DUSP19, ANXA11, ENTPD6, FGF13, AKT3, VAMP3, GUCY1A2, CACNA1S, NUPR1, ZBTB40, MFSD8, FGF18, PRSS56, NPLOC4, SUPT5H, EAF1, C12orf42, C1orf162, UBQLN1, NAPEPLD, TEX54, MTMR12, HSP90B1, ALMS1,
PIGO, PRC1, PDE1A, GP1BA, MOV10L1, PPP4R2, TTBK2, TSLP, ATP2B4, PRR9, TMEM121, CCNB3, RLIG1, H4C1, GIGYF2, TMEM39B, HMGN3, MST1, NODAL, PLPP3, SCO1, NUP188, SI, CCDC200, MDS2,
MORN3, C1orf53, PPFIBP2, SALL1, SORBS3, PHYKPL, EARS2, SAMD4B, RPL34, RFX6, SYCP2, SOS2, PLEKHG7, PARP16, PPL, AKT2, GFER, GGT7, PLEKHM1, C18orf54, CPSF2, MSC, PREX1, PSMB8, IL1A,
CFAP97D1, ZNF34, ABHD11, MYEF2, DHFR, ZNF77, C5orf63, INIP, CNPY4, SHROOM4, UCKL1, SRRM5, NKAIN4, KCTD8, CDR2, LDB1, ZIC3, AADACL3, FCRLA, MRPS24, ITGA11, TNRC18, SLPI, BLCAP, TEAD4,
LYRM2, FDX1, COPE, UBALD1, BMS1, ZNF385A, KHDRBS2, SLC61A1, ZDHHC1, KLHL2, TNF, TRAV20, SH3GLB2, H2AC6, ZNF416, TNIK, PIGM, ZDHHC5, RMND5A, PSMC2, ZNF121, CRLS1, TMEM8B, PAXX, HEATR5A,
PRRX1, SLC35A4, ERRFI1, ASB1, FAM169A, ACVR2B, ACD, PDCD2L, SNAI3, SMIM32, C8orf88, LGALS8, TEC, SLC39A3, AFF3, LRRC52, PLAU, KCNJ15, CBX2, G0S2, KHNYN, CNTNAP2, PGBD1, OAZ1, RPL10,
ELOVL7, PTMS, GADD45GIP1, RBMS1, TPP1, ZCCHC24, BTD, CCDC6, TPBG, IL13RA2, P2RY2, BAG4, BRD2, NRM, PTGER3, TP53BP2, HMX3, WNK4, PEX6, YIPF5, BBLN, BIRC6, KMO, SERPINB1, CNGA4,
ZNF644, SNW1, USP8, NOL4, ZIC2, H2AC12, PNKD, FAM89B, ZNF451, BAIAP2L1, MEGF10, CCDC90B, ZWINT, PITPNM1, KIF4B, ASAP2, FAM170B, CTSO, PCDH10, MAP3K10, TPPP3, HS3ST2, CLEC6A, MEPCE, CNOT1,
GRAMD1C, ANLN, SKIC8, TRIM28, EZR, FOXB1, ARSF, CMKLR2, CYP4F3, BCLAF3, MAPK14, DMBX1, SPACA3, KIF20B, HSPA1B, SAMD4A, RUSC2, TNFSF15, WNT11, ATP2A1, PGM2, MDK, NDUFB10, PRELID3A, SYNJ1,
KBTBD2, GLYR1, MTCH1, ROGDI, SACK1A, ABRAXAS2, GGCX, TRAJ23, FIRRM, ABT1, AGGF1, CSTF2T, FBXO22, H6PD, KCTD18, YTHDF2, ZNF541, SIGLEC1, STK17B, SPRED3, KLHDC1, MNT, PPP1CA, POU2F3, ANKDD1B
